Disease: disease of metabolism
Species: Rattus norvegicus
Database: Alliance of Genome Resources disease annotations
Description: A disease that involves errors in metabolic processes of building or degradation of molecules.
Identifier: DOID:0014667
Synonyms: metabolic disease; metabolic diseases; thesaurismoses; thesaurismosis
Parent terms: is a Nutritional and Metabolic Diseases
Child terms with annotated genes: mineral metabolism disease (192); acquired metabolic disease (1030); phosphorus metabolism disease (22); lipid metabolism disorder (550); inherited metabolic disorder (2387); Proteostasis Deficiencies (539); Metabolic Bone Diseases (115); Metabolic Skin Diseases (31); Malabsorption Syndromes (68); Water-Electrolyte Imbalance (21); Metabolic Brain Diseases (292); Metabolic Syndrome (23); Acid-Base Imbalance (51); DNA Repair-Deficiency Disorders (145)
Further genes annotated only to more specific terms: 3009
Evidence codes: IAGP association of genotype and phenotype; IDA direct assay; IEA electronic annotation; IEP expression pattern; IMP mutant phenotype

Associated genes (197):
- Pdha1: implicated via orthology, IEA based on Pdha1 (Dme)
- Vegfa: marker via orthology, IEA based on VEGFA (Hsa)
- Prl8a7: marker via orthology, IEA based on PRL (Hsa)
- Selp: marker via orthology, IEA based on SELP (Hsa)
- Pcp4: marker, IEP PMID:11003989
- Pten: implicated via orthology, IEA based on Pten (Dme)
- Ins2: marker via orthology, IEA based on INS (Hsa)
- Slc4a2 (solute carrier family 4 member 2): marker, IEP PMID:17367404
- Agtr1a: implicated via orthology, IEA based on AGTR1 (Hsa)
- Ythdf3: implicated via orthology, IEA based on PHO92 (Sce)
- Pfkl: implicated via orthology, IEA based on Pfk (Dme)
- Tf: marker via orthology, IEA based on TF (Hsa)
- Prl2b1: marker via orthology, IEA based on PRL (Hsa)
- Igf1r: marker, IEP PMID:21567076
- Slc6a14: marker, IEP PMID:15300171
- Slc26a4: marker, IEP PMID:12388388
- Rhebl1: implicated via orthology, IEA based on Rheb (Dme)
- Serpina12: implicated via orthology, IEA based on SERPINA12 (Hsa)
- Pcsk1: marker, IEP PMID:12411741
- Icam1 (intercellular adhesion molecule 1): marker via orthology, IEA based on ICAM1 (Hsa)
- Ghrl: implicated via orthology, IEA based on GHRL (Hsa)
- Chek2: marker, IEP PMID:25129990
- Acadvl: implicated, IDA PMID:25191539
- Lrp6: implicated via orthology, IEA based on LRP6 (Hsa)
- Nnmt: marker, IEP PMID:25719492
- Tlr2 (toll-like receptor 2): marker, IEP PMID:32151955
- Ephx1: implicated via orthology, IEA based on EPHX1 (Hsa)
- Thbd: marker via orthology, IEA based on THBD (Hsa)
- Pfkm: implicated via orthology, IEA based on Pfk (Dme)
- Srebf1 (sterol regulatory element binding transcription factor 1): marker, IEP PMID:11934685 | implicated via orthology, IEA based on SREBF1 (Hsa)
- Avp: marker, IEP PMID:17393298 | implicated via orthology, IEA based on AVP (Hsa)
- Nppb: marker via orthology, IEA based on NPPB (Hsa)
- Cd36: implicated via orthology, IEA based on CD36 (Hsa) | implicated, IAGP PMID:9916795
- Fasn (fatty acid synthase): marker, IEP PMID:27821167
- Prl7a3: marker via orthology, IEA based on PRL (Hsa)
- Zbtb16: implicated, IAGP PMID:16045236
- Ngf: marker via orthology, IEA based on NGF (Hsa)
- Acat2: implicated via orthology, IEA based on ACAT2 (Hsa)
- Pkml1: implicated via orthology, IEA based on Pyk (Dme)
- Nox1: marker via orthology, IEA based on NOX1 (Hsa)
- Mlxipl: marker, IEP PMID:27821167
- Retn (resistin): implicated via orthology, IEA based on RETN (Hsa)
- Prl7c1: marker via orthology, IEA based on PRL (Hsa)
- Itgav: marker via orthology, IEA based on ITGAV (Hsa)
- Trpv4: implicated via orthology, IEA based on TRPV4 (Hsa)
- Aldoa: marker, IEP PMID:21890532
- Slc5a1: implicated via orthology, IEA based on SLC5A1 (Hsa)
- Nbn: implicated via orthology, IEA based on NBN (Hsa)
- Nos3: implicated, IDA PMID:28967023; IMP PMID:29127233
- Dkk1: implicated, IDA PMID:21567076
- Bglap: marker via orthology, IEA based on BGLAP (Hsa)
- Aldh4a1: implicated via orthology, IEA based on PUT2 (Sce)
- Agtr1b: implicated via orthology, IEA based on AGTR1 (Hsa)
- Apoc3: implicated via orthology, IEA based on APOC3 (Hsa) | marker via orthology, IEA based on APOC3 (Hsa)
- Igfbp2: marker via orthology, IEA based on IGFBP2 (Hsa)
- Tjp2: implicated via orthology, IEA based on TJP2 (Hsa)
- Tgfb1: marker, IEP PMID:18692559
- Ywhaz: marker, IEP PMID:17927670
- Cst3: marker via orthology, IEA based on CST3 (Hsa)
- G6pd: marker, IEP PMID:19374165; IEP PMID:24868532
- Igfbp3: implicated via orthology, IEA based on IGFBP3 (Hsa)
- Soat2: implicated via orthology, IEA based on SOAT2 (Hsa)
- Hp: implicated, IDA PMID:20508159 | marker via orthology, IEA based on HP (Hsa)
- Hgf: implicated via orthology, IEA based on HGF (Hsa)
- Fabp4: marker via orthology, IEA based on FABP4 (Hsa)
- Kl: marker, IEP PMID:11027545
- Pklr: implicated via orthology, IEA based on Pyk (Dme)
- Pck1: marker, IEP PMID:27821167
- Alpl: marker via orthology, IEA based on ALPL (Hsa)
- Ythdf1: implicated via orthology, IEA based on PHO92 (Sce)
- P2ry2: marker, IEP PMID:15687250
- Pla2g7: marker, IEP PMID:21172452
- Prl2a1: marker via orthology, IEA based on PRL (Hsa)
- Pkm: implicated via orthology, IEA based on Pyk (Dme)
- Prl2c1: marker via orthology, IEA based on PRL (Hsa)
- Prl3d4: marker via orthology, IEA based on PRL (Hsa)
- Il6r: implicated via orthology, IEA based on IL6R (Hsa)
- Hspa8: marker, IEP PMID:10469394
- C3: marker via orthology, IEA based on C3 (Hsa)
- Nr1h3: marker, IEP PMID:27821167
- Pdha2: implicated via orthology, IEA based on Pdha1 (Dme)
- Dld: implicated via orthology, IEA based on LPD1 (Sce)
- Nampt: marker via orthology, IEA based on NAMPT (Hsa) | implicated, IAGP PMID:15922301
- Hbbl1: implicated via orthology, IEA based on HBB (Hsa)
- Baat: implicated via orthology, IEA based on BAAT (Hsa)
- Ins1: marker via orthology, IEA based on INS (Hsa)
- Rheb: implicated via orthology, IEA based on Rheb (Dme)
- Il18: marker, IEP PMID:19717152; IEP PMID:24456735
- Ggt1: marker via orthology, IEA based on GGT1 (Hsa) | implicated via orthology, IEA based on GGT1 (Hsa)
- Crp: implicated via orthology, IEA based on CRP (Hsa)
- Ptpn11: implicated via orthology, IEA based on Ptpn11 (Mmu)
- Ppargc1a (PPARG coactivator 1 alpha): marker, IEP PMID:20383225
- Ephx2 (epoxide hydrolase 2): implicated, IMP PMID:22007192
- Cd40lg: marker via orthology, IEA based on CD40LG (Hsa)
- Gch1: implicated, IDA PMID:34200262
- Apoa2: marker via orthology, IEA based on APOA2 (Hsa)
- Adipoq: marker via orthology, IEA based on ADIPOQ (Hsa)
- Pon1: marker via orthology, IEA based on PON1 (Hsa)
- Igf2: implicated, IAGP PMID:18418699
- Dio2: implicated via orthology, IEA based on DIO2 (Hsa)
- Scg3: implicated via orthology, IEA based on SCG3 (Hsa)
- Cps1: marker, IEP PMID:9472964
- Tnf: marker, IEP PMID:24441717
- Ccl5 (C-C motif chemokine ligand 5): marker, IEP PMID:19905967
- Ldhc: implicated via orthology, IEA based on Ldh (Dme)
- F3: marker via orthology, IEA based on F3 (Hsa)
- Plat (plasminogen activator, tissue type): marker via orthology, IEA based on PLAT (Hsa)
- Ldhal6b: implicated via orthology, IEA based on Ldh (Dme)
- Pdha1l1: implicated via orthology, IEA based on Pdha1 (Dme)
- Hbb-bt: implicated via orthology, IEA based on HBB (Hsa)
- Lepr: implicated, IAGP PMID:10901178; IAGP PMID:28746409; IAGP PMID:32710530
- Fas: marker, IEP PMID:11934685
- Prl8a5: marker via orthology, IEA based on PRL (Hsa)
- Cck: marker via orthology, IEA based on CCK (Hsa)
- Ptgs2: marker, IEP PMID:17883899
- Pcsk1n: marker, IEP PMID:17412804
- Apom: marker via orthology, IEA based on APOM (Hsa)
- Irs1 (insulin receptor substrate 1): marker, IEP PMID:10842668
- Ldha (lactate dehydrogenase A): implicated via orthology, IEA based on Ldh (Dme)
- Inppl1: implicated via orthology, IEA based on INPPL1 (Hsa)
- Fto: implicated via orthology, IEA based on FTO (Hsa)
- Prl: marker via orthology, IEA based on PRL (Hsa)
- Lep (leptin): marker, IEP PMID:25380250 | marker via orthology, IEA based on LEP (Hsa)
- Adrb2: implicated via orthology, IEA based on ADRB2 (Hsa)
- Nos1: marker, IEP PMID:16052497
- Capn10: implicated via orthology, IEA based on CAPN10 (Hsa)
- Oxt: marker, IEP PMID:17393298
- Pfkp (phosphofructokinase, platelet): implicated via orthology, IEA based on Pfk (Dme)
- Fadd: marker, IEP PMID:23657904
- Hmgcr: marker, IEP PMID:27821167 | implicated, IMP PMID:19461650
- Abca1: implicated via orthology, IEA based on ABCA1 (Hsa)
- Cyba (cytochrome b-245 alpha chain): marker, IEP PMID:16741160
- Cfb: implicated, IMP (Cfb<em1Tja>) PMID:28739975; IMP PMID:28739975
- Ppara: marker, IEP PMID:11934685
- Bche (butyrylcholinesterase): marker via orthology, IEA based on BCHE (Hsa)
- Prl7a4 (prolactin family 7, subfamily A, member 4): marker via orthology, IEA based on PRL (Hsa)
- G6pc1: marker, IEP PMID:27821167
- Pla2g4a: marker, IEP PMID:21172452
- Gstm2: implicated via orthology, IEA based on GSTM1 (Hsa)
- Hdac3: marker, IEP PMID:21763752
- Ythdf2: implicated via orthology, IEA based on PHO92 (Sce)
- Pdia3: marker, IEP PMID:17412804
- Npy1r: marker, IEP PMID:16728491
- Fabp2: implicated via orthology, IEA based on FABP2 (Hsa)
- Adm: implicated, IDA PMID:17255858
- Gckr: implicated via orthology, IEA based on GCKR (Hsa)
- Cldn14: marker, IEP PMID:17383680
- Amt: implicated, IDA PMID:3877504
- Lrpap1: implicated via orthology, IEA based on LRPAP1 (Hsa)
- Dmd: marker, IEP PMID:9858364
- Otc: marker, IEP PMID:9472964
- Cyp27b1: implicated, IDA PMID:6282936
- Ldhb: implicated via orthology, IEA based on Ldh (Dme)
- Hsd11b1: implicated via orthology, IEA based on HSD11B1 (Hsa) | marker via orthology, IEA based on HSD11B1 (Hsa) | marker, IEP PMID:14697232
- Hnf4a: implicated via orthology, IEA based on HNF4A (Hsa)
- Apoa1: marker via orthology, IEA based on APOA1 (Hsa)
- Cyp11b3: implicated via orthology, IEA based on CYP11B2 (Hsa)
- Hbb-b1: implicated via orthology, IEA based on HBB (Hsa)
- Scd (stearoyl-CoA desaturase): marker, IEP PMID:27821167
- Ucp2: marker, IEP PMID:11934685
- Prl3b1: marker via orthology, IEA based on PRL (Hsa)
- Apob (apolipoprotein B): marker via orthology, IEA based on APOB (Hsa)
- Tnfrsf1a: implicated via orthology, IEA based on TNFRSF1A (Hsa)
- Igf1: marker, IEP PMID:21567076 | implicated via orthology, IEA based on IGF1 (Hsa)
- Reg1a: implicated, IDA PMID:21685239
- Slc34a1: marker, IEP PMID:19439519
- Gnas: implicated via orthology, IEA based on GNAS (Hsa)
- Pla2g6: marker, IEP PMID:21172452
- Bdnf: marker via orthology, IEA based on BDNF (Hsa)
- Ucp3: marker, IEP PMID:11934685
- Smarcc1: marker via orthology, IEA based on SMARCC1 (Hsa)
- Lta4h (leukotriene A4 hydrolase): marker via orthology, IEA based on LTA4H (Hsa)
- Lmna (lamin A/C): implicated via orthology, IEA based on LMNA (Hsa)
- Mtmr9: implicated via orthology, IEA based on MTMR9 (Hsa)
- Cd163: marker via orthology, IEA based on CD163 (Hsa)
- Agt: marker, IEP PMID:17260464
- Ren: marker, IEP PMID:25841323
- Pparg: implicated, IDA PMID:16183630 | implicated via orthology, IEA based on PPARG (Hsa)
- Apoa5: implicated via orthology, IEA based on APOA5 (Hsa)
- Lipg: marker via orthology, IEA based on LIPG (Hsa)
- Rbp4 (retinol binding protein 4): marker via orthology, IEA based on RBP4 (Hsa)
- Slc4a1: marker, IEP PMID:10600930
- Gstm1: implicated via orthology, IEA based on GSTM1 (Hsa)
- Atp12a: marker, IEP PMID:23320804
- Acaca: marker, IEP PMID:27821167
- Serpine1 (serpin family E member 1): implicated, IDA PMID:26084260
- Sirt1: marker, IEP PMID:25356430 | implicated, IDA PMID:21514307
- Ldha-ps17: implicated via orthology, IEA based on Ldh (Dme)
- Gpx3: marker via orthology, IEA based on GPX3 (Hsa)
- Vcam1: marker, IEP PMID:18718174
- Vwf: marker via orthology, IEA based on VWF (Hsa)
- Prl7a1l-ps1: marker via orthology, IEA based on PRL (Hsa)
- Ciita: implicated via orthology, IEA based on CIITA (Hsa)
- Hmox1: marker, IEP PMID:22193921
- Mir122 (microRNA 122): marker via orthology, IEA based on MIR122 (Hsa)
- Ngly1: implicated, IMP PMID:32259258
- Shbg: marker via orthology, IEA based on SHBG (Hsa)
